Organism: Mus musculus
Source: TFLink, small- and large-scale evidence (part 2 of 3)

Targets, continued:
Uqcr11, Ggct, 4930507D05Rik, Sertad3, Rpl13a, Tfeb, Mrpl55, Rfc4, Tubd1, Mtfr1l, Tnfrsf9, Srp9, Atp5mc3, Abcc4, Cbx8, Nipal3, Slc35c1, Cdk9, Wdr31, Ro60, Rpl15, Map1lc3b, Pde7a, Mrs2, Pbld2,
Cd3g, Rabggta, Mlxip, Fzd5, Ssr3, Litaf, Stag1, Mesd, H2ac13, Gab2, Psmd10, Arid1a, Gcnt1, Pcna, Ift122, Ufm1, Dcp1b, Psmg2, Bin3, Kbtbd6, Gatad2a, Elk4, Cast, Epor, Atp1b3,
Phospho1, Smarcal1, Egfl7, Slc20a2, Ubp1, Asb3, Fam117a, Smg8, Pdlim2, Rpp21, Ipo11, Eva1b, Dcps, Tpi1, Tbca, Ctdp1, Slc7a11, Pum2, Eya2, Zfp128, Arfrp1, Tab1, Sacm1l, D8Ertd738e, Ube2s,
Rnf114, Spns2, Ikbkb, Sertad1, Gtpbp2, Tmem80, Dpy30, Pofut1, Rnf13, Trim3, Coq8b, Med4, Ppp2r5b, P2ry10, Pi4k2a, Pkn3, Napepld, St13, Arpc1b, Pou2f2, Gm5134, Ints2, Casp7, Tacc3, Adgre5,
Ost4, Sae1, Wdr25, Fn3krp, Rpl6, Ap4s1, Ggact, Park7, Cnih4, F2rl3, Mpc2, Wdr1, Cox11, Cenpm, Zc4h2, Smim19, Commd1b, Dera, Sin3a, Lancl2, Plxdc2, Comtd1, Afap1l1, Otud7b, Pogz,
Zfp763, Skic3, Cfap58, Dvl3, Pmm2, Ltn1, Ctps2, Map1a, Cbfb, Inca1, Ccdc184, Vps9d1, Rps4x, Nol11, Mrps2, Rnaseh2a, Fam163b, Sumf2, Clba1, B3glct, Ldah, Zbtb1, Rab11fip2, Mkrn2, Lats2,
Tor1a, Pcyt1a, Extl2, Fgfr1, Eif4a2, Mcm8, Ap3s2, Adgrg5, Glipr2, Flcn, Mtfmt, Zfp943, Nadk2, Rpl9, Map4k1, Scrn3, Tssk6, Cycs, Sema4d, Nlrp1a, Bdh1, Psmb8, Grhl1, Arpc4, Oard1,
Exoc7, Zbtb37, Rragc, Cdyl2, Rps16, 2700049A03Rik, Mcm7, Bub3, Naa35, Trbv1, Stk36, Pcbp2, Umps, Gm28036, Jakmip1, Grwd1, Gtf2f2, Nsa2, Slc60a2b, Pgam1, Fgr, Mapkbp1, Xrcc1, Slc35b3, Pwp1,
Cabcoco1, Wdr77, Ccar1, Tmem143, Lzic, Rpl3, Rexo5, Arhgdia, Ddx51, 1700010I14Rik, Kbtbd12, Fbxo33, Nedd4, Rab7, Nectin2, Stpg2, Egln1, Saraf, Cpne1, Gcc2, Chek2, 4930553M12Rik, Man2a2, Akirin2, Spg21,
Rbbp5, Pgghg, Mcl1, Abcd3, Zfp787, Pja1, Elavl1, Dpep2, Acot2, Ubr1, Golga2, Urm1, Ctu2, Cstad, Rcor3, Ndufb9, Kifap3, Rpap3, Pomgnt1, Cep128, Ddb1, Nfu1, Stk32c, Trp53rkb, Tubgcp6,
Gm28044, Zfp268, Uba3, C1qtnf6, Osbpl7, Zfp62, Grhl3, Rbck1, Snw1, Fam98b, Cage1, Hdlbp, Gemin4, Mdh1, Itga2b, Nsd3, Usp53, Bcl2l12, Txndc5, Slc35f5, Nrde2, Slc26a6, Dxo, Fbxl7, Ptpn14,
Pin4, Grpel1, Lmtk2, Tor1aip1, Rasl10b, Paxbp1, Mars1, Mrps28, Ireb2, Kctd14, Sp9, Khsrp, Uhrf1, Rbis, Ppil6, Gm3604, Med17, Mapk11, Bcl7a, Zfp87, Kcnn4, Ndfip2, Mfsd2a, Btbd7, Mei4,
Ubap2l, Ttc16, Nup205, Ppih, Cep95, Dnajc4, Prepl, Ap2s1, Uqcc3, Nt5c2, Per1, Timm50, Misp3, 1700064H15Rik, Pagr1b, Impdh2, Nrf1, Coa4, Wdr48, Ap1ar, Il1rap, Chchd6, Uvssa, Tubgcp3, Bbs9,
Sdhc, Adrb2, Sh2d2a, Btbd1, Tmem62, Ndufa1, Eif2ak1, Polr2k, Cotl1, Fam133b, Suds3, Yrdc, Rasal1, Uqcrh, Vdac3, Hopx, Psmg4, Tal1, Filip1l, Nr4a3, Sgta, Lck, Rpl38, Acp1, Ktn1,
Ankle2, Scyl2, Endou, Tespa1, Kctd7, Gsta4, Fem1c, Ube2e3, Aloxe3, Sfxn4, Rab1a, Ptpn18, Rlim, Tmem260, Dcaf1, Dynlt4, Lgals1, Bahd1, Uspl1, Zfp560, Gm10699, Papln, Mtx1, Mdm4, P2rx4,
Phldb3, Cox6c, Mettl23, Ppat, Rwdd1, Entpd5, Ppp4r2, Sdf4, Agrn, Dync2i1, Gpat4, Cdin1, Usp38, C730034F03Rik, Abcg3, Ccdc117, H2-T24, Tinf2, Zfp961, Scai, Timm8b, Mta2, Kcnj10, Bcl6, Exosc5,
Marchf5, Vegfa, Srgap2, Pank2, Emc3, Ubald1, Brms1l, Gsto2, Nkap, Stip1, Serbp1, Fem1a, Zfp473, Alg3, Arhgap15, Safb, Cdh24, Sema3f, Zswim9, Scand1, Rad21, Zdhhc6, Atp6v1f, Zhx1, Vamp1,
Rab3ip, Atxn1l, Batf2, Gpr171, Cope, Rnf170, Zwint, Lrp2, Prrg2, Mrm1, Trim26, Gm5113, Atpsckmt, Rag1, Them4, Gpalpp1, Entpd7, Muc1, Sart3, Sh2d5, Lrpprc, Polr2f, Shcbp1, Polr1has, Bckdha,
Kcng4, Ccl4, Ddx1, Slc2a1, R3hcc1l, Spcs3, Meig1, Mrps12, Med21, Atf7ip, Hand2, Tsc22d4, Card6, Rptor, Mgat5, Ccnl1, Btg1, Camk2n2, Scfd2, Fmnl3, Sf3b3, Zup1, Csk, Cryzl2, Styk1,
Cers6, Zfp456, Haspin, Sdhaf2, Erich1, Tspyl4, Retreg2, Cilk1, Cerk, Uhrf2, Cyp2s1, Zfp395, Ndufc1, Pex5, Mff, Tmem198, L3mbtl2, Pmpcb, Uba52, Larp4, Ppp1r15b, Vezt, Mid1ip1, Zfp422, Sox17,
Cep295nl, Otud3, Hcst, Ppp2r2d, Lsm2, Isoc1, Topbp1, Btd, Vmp1, Lsm8, Pitpnb, Foxo3, Prdx6, Zfp65, H2-Ab1, Nanp, Cfap97d2, Sympk, Gcc1, Ythdf3, Ppig, Rcan1, Golm2, Prr14l, Tmem138,
Cant1, Anapc11, Fbxo21, Cdnf, Psmd5, Nup93, Gm28047, Pfkp, Hnrnpab, Trp53i11, Cd160, Mosmo, Clip2, Sdk1, Afg2a, Arfgef3, Nfkb2, Xrcc4, Tle3, Wdr83, Rb1, Arl2bp, Mapre1, Slc43a1, Tmem131,
Plekha2, Ramac, Setd6, Rbx1, Pinlyp, Pi4k2b, Cdca7, Bud23, Fam32a, Polr1h, Gigyf1, Ap5z1, Fgf3, Gigyf2, Cnot10, Mlst8, Snapin, Tcta, Ulk2, Ctla4, Ssna1, Snn, Aco1, Btbd10, Gfpt1,
Rnf11, Nsrp1, Vamp3, Aen, Dnttip1, Mga, Tnks2, Efl1, Map2k1, Ten1, Klhl35, Tpst2, Fbxo3, 2310022A10Rik, Abl2, Arl5a, Rft1, Gbp6, Kat2b, Vangl1, Kat7, Zbtb11, Ttpal, Dexi, Dnhd1,
Mrpl15, Trbv12-2, Osbpl11, Ksr1, Nol10, Gm5475, Cnot4, Micall1, Diaph1, Calr, Wdpcp, Gm2a, Nt5dc3, Coa5, Jmy, Kif2a, Pxmp4, Usp20, Rab3d, Odr4, Spats1, Gpaa1, Dusp7, Lrpap1, Adipor1,
Rpl23, Fam219a, Gm49486, Sqle, Gin1, Bloc1s3, Tmem151a, Dtx3l, Cimip5, Uevld, Ccnh, Tubg1, Ficd, Narf, Ankrd27, Yipf1, Ankrd12, Sdhaf4, Dusp1, Gmfg, Pygb, Mrps11, Zfp994, Yipf3, Aar2,
Tcof1, Odf2l, Cog5, Smad1, Atg101, Cutc, Abcg1, Ndufaf5, Nr2c2ap, Acads, Eml3, Tbc1d25, Vps51, Bcan, Safb2, Smyd3, Pex26, Klhl8, Gm43552, Foxred2, Rapgef1, Ankrd24, Scn2b, Eif3f, Ankib1,
Rps26, Erlec1, Zbtb18, Gm19684, Cirsr, Mxi1, Mrpl41, Atg13, Lipt1, Ankrd6, Atp6v0e, Mmd, Rbks, Tgfbrap1, Ezh2, Bahcc1, H1f5, Mkrn1, Api5, Rnf149, Carf, Galk1, Aifm1, Helq, Rfc3,
Hectd4, Zfp94, Alox5ap, Ino80e, B3galt5, Hmgb1, Zfp740, Nap1l1, Hps1, Katnal1, Or52h2, Dda1, Armc5, Thap12, Nom1, Slc25a22, Map3k2, Stk11, Katnbl1, Mmachc, Prorp, Etfb, Pgap4, Rps25, Trp53i13,
Zfp846, Puf60, Tnni2, Entpd1, Uqcr10, Lcn2, Rbm14, Cd6, Arhgef7, Alcam, Pnpt1, Nelfb, Slc39a13, Poglut1, Zswim1, Gm29394, Mtfr1, Chtf18, Rnaseh1, Pex11g, Hexb, Gamt, Cd55, Nemp2, Sac3d1,
Slc4a1ap, Cdiptos, Lef1, Efcab11, Tnfrsf21, Ankrd10, Cfap54, Pabpc4, Adhfe1, Tmem167b, Srsf7, Ccdc39, Nptn, Cdk2ap1, Plec, Trmt10c, Atp6v0a1, Hid1, Edem3, Acox1, Slamf1, Vti1b, Zmynd12, Abcg2, Trim37,
Adck5, Pigp, Prkar2a, Eefsec, Pcm1, Tlr12, Kif17, Nab1, Slu7, E2f2, St3gal4, Fam193b, Pfkfb3, Rbm48, Bud13, Tmem183a, Plekha1, Slc25a23, Ppp1r3b, Ankrd39, Mospd3, Slc29a2, Get3, Nkrf, Usb1,
Klhl18, Gk5, Acbd6, Tars1, Gorasp2, Crebrf, Tram1, Rab5a, Atxn2, Sdad1, Me2, Gm12258, Prdx5, Arhgap33, Calr3, Fam169b, Wdr11, Enkur, Scg5, Itgb3bp, Ccne1, Nfs1, Rpl5, Mnat1, Rbm22,
Wdr35, Lmo2, Ccdc126, Idh1, Lgals9, Xpo5, Bcor, Nthl1, Armc7, Hnrnpl, Morn2, Ufsp2, Iffo1, Nfrkb, Ephb2, Wwp2, Tomm5, Wipf2, Ddi2, Zmat3, Clhc1, Fam168a, Dlgap4, Cyb5r3, Rbm15b,
Vsir, Parg, Zbtb43, Fzd7, Dcp2, Sec16a, Nus1, Fas, Il27ra, Zmat5, 2410002F23Rik, Srrd, Gys1, Fbxl18, A730071L15Rik, Srpra, Dlec1, 3110070M22Rik, Fus, Snrnp200, Senp6, Arl6ip5, Rap2a, Smcr8, Ankrd26,
Hgs, Taf9, Nsmaf, Letmd1, Rpl4, Mrpl49, Calcoco1, Eef1akmt3, Fmnl1, Hspb9, Zmym5, Pdcd2l, Nlk, Rbm12b2, Nbeal1, Arhgap28, Il15ra, Zfp414, Tada2a, Zfp653, Mars2, Man1c1, Kazald1, Sigmar1, Txnl4b,
Snrpb, Mrps7, Gsdmd, Cxcl10, Fcho1, Fam161a, Riok3, Slc38a1, E2f6, Pepd, Smim7, Ap3m2, Zbtb49, Zdhhc24, Irf8, Timeless, Apex2, Nudt19, C2cd3, Dpp9, Zfp521, Bicd2, Fyttd1, Adpgk, Trim27,
Soat2, Smg9, Kiaa0895, Dll4, Zfp708, Slc26a11, Dcun1d5, Arf2, Rabif, Camsap1, Kcnc3, Rpl21, Mus81, Arap1, Slc25a19, Zdhhc15, Drg1, Sdhaf3, Emc10, Ndrg3, Slc25a28, Snx15, Mlec, Klhl21, Vcp,
Nanos1, Akap10, Rab11b, Srrm2, Nsun2, Carnmt1, Mrpl23, Ccdc88a, Zhx3, Mzf1, Osbpl1a, Agpat2, Inafm2, Nudt7, Slc28a2, Poglut2, Purg, Kdelr2, Rtca, Pstpip2, Gng5, Tph2, Stk25, Cdca5, Pmm1,
Agpat1, Zfyve27, Rps10, Lrrc63, Inpp5f, Dock4, Cct6b, Acss2, Ubtd2, Ssc4d, Stk35, Pgm2l1, Prdm9, Mpp1, Slc38a10, Zbtb25, Ppp4r3b, Atxn2l, Eid1, Fbxl8, Rnf26, Zdhhc12, Pcdhgc5, Arhgap26, Dscc1,
Rtl8c, Dennd5a, Sesn2, Rpl27a, Ubxn1, Rsad2, Osm, Srprb, Ebna1bp2, Taf13, Cracr2a, Whrn, Wdr75, Slc68a2, Kctd13, Mtrr, Rnf2, Mzt2, Wdr36, Isoc2b, Zfp141, Nup35, Tmx2, Brip1, Cad,
Rsl1d1, Pak1ip1, Ergic1, Vezf1, Lrrfip1, Abca17, Utp20, Gps2, Retsat, Fam20b, Psme3ip1, Ggta1, Tnpo1, Hsp90aa1, Fnip2, Tesk2, Eif3l, Fnip1, Pdzd11, Xpo7, H2-K1, Nek11, Wasf2, Marchf7, Sla,
Nbea, Zmynd19, Atp5pf, Apoo, Clec4g, Agk, Cep70, Txnl4a, Dcaf8, Rbm25, Xylt2, Wapl, Cep112, Txndc17, Usp19, Gcfc2, Rhbdd1, Stk10, Ctc1, Nono, Nop56, Rps6, Vgll4, Emd, Ifrd1,
Map3k14, Yars1, Tbx19, Dusp15, Rbbp4, Dlx1, Plin3, Clybl, Mfn2, Zfp455, Twnk, Aim2, Cops5, Ndufb8, Ppp2cb, Wdr41, Zfp81, Sufu, Nyap1, Ndufb3, Miip, Sit1, Ttc12, Ddit3, S100a10,
Hip1r, Tmem126b, Ctif, Noc4l, Gmppa, Smap2, Dpy19l4, Nfyb, Txn2, Mfap3, Dars1, Rgs9, Ugp2, Casp8ap2, Dnajc9, Thumpd3, Mast3, Mlh3, Chm, Cfap57, Etfdh, Sec22a, Cox16, Gimap8, Junb,
Tbl2, Serhl, Lins1, Jkamp, Ncoa4, Mtx3, Supt6, Tango6, Psmc3ip, Asb1, Syn1, Smim11, Usp16, Wdr55, Fundc1, Vangl2, Gng10, Tm9sf2, Casc3, Kifc2, Hexim1, Arhgef11, Cnnm3, Ubqln4, Ipmk,
Tmem120b, Mtnd6, Snx11, Tmem192, Prpsap1, Zfp606, Haus5, Ube2j2, Plk4, Xrcc3, Als2cl, Tbc1d20, Elp1, Mdm2, Slc39a6, Polr1a, Kpna1, Slc25a26, Sugt1, Rab11fip5, Rpl23a, Thyn1, Gm43738, Ndel1, Pnpo,
Haus2, Mpv17l2, Scpep1, Clpp, Cox10, Smc1a, Map4, Eif4a3, S100pbp, Trip12, Trappc2l, Wee1, Dennd2d, Traf3ip3, Mtmr14, Dnajc27, Pgrmc1, Slco3a1, Zfp1, Lrp6, Dnajc25, Magi1, Zfc3h1, Cars1, Tsr3,
Sp2, Txk, Ezr, Ift70a1, Mapda, Ecsit, Lrrc49, Cdkn1b, Bet1, Rbbp8, Tom1l1, Mpzl3, 1700001O22Rik, Mrpl17, Asb5, Kcna2, Chst11, Lcp1, Lmf1, Rbm3, Mrps9, Dbf4, Cfdp1, Dnai4, Ppp1r13l,
Rspry1, Mier1, Amot, Tmem191, Dcun1d4, Ptafr, Bst2, Zdhhc17, Krcc1, Zfp2, Pik3r5, Mrpl19, Fbxo32, Rap1a, Usp25, Zcchc10, Hilpda, Ddr1, Rita1, Asph, Zfyve21, Tmem60, Garin3, Lrrc42, Dcaf6,
Panx1, Prpsap2, Washc1, Bloc1s6, Tollip, Cnot12, Pias2, Ercc6l2, Lancl1, Glod4, Smg7, Pdlim5, Lmnb2, Raph1, Calhm6, Gbp8, Pou2af1, Tmed10, Eif2d, Tdp1, Fbxw7, Fbxo47, Slc43a2, Inpp4a, Deaf1,
Snrpd1, Mettl25b, Egln2, Rb1cc1, Cyren, Slc35a4, Ighv5-17, Kat8, Rpp14, Zmynd10, Bsdc1, Mrto4, Slc41a1, Ppp1r12c, Rpl14, Galnt10, Ociad1, Hspd1, Tsen2, Mtnd5, Klhl24, Blzf1, Cpsf4l, Slc22a15, Ano6,
Efcab8, Eif3k, Mdc1, Dgka, Ebp, Znfx1, 1700056E22Rik, Zfp397, Bysl, Cntd1, Iqsec1, Dag1, Csgalnact2, Atg9a, Polr2g, Rnf5, Large2, Hipk3, LTO1, Rnf227, Dph3, Nomo1, Mxd3, Ing3, Grk4,
Cep57l1, Shb, Mrpl42, Capn2, Itm2b, Garin5a, Ints7, Trappc8, Taz, Rbsn, Bcl2a1d, Myd88, Gtpbp8, Cmc4, Prpf3, Tprn, Prss36, Vps25, Gnl2, Kif13a, Rps15, Smap1, Slc30a5, Fam117b, Fut7,
Actr5, Smg5, Ap3m1, Stk38l, Rbm12, Slc25a44, Spag6, Dbp, Vwa8, Gm28557, Txnrd1, Amdhd1, Dpagt1, Ube2n, Ctbp1, Pim3, Hnrnph3, Tmem222, Tmem242, Gpatch4, Rcbtb1, Rufy3, Gng2, Actr3, Lamtor5,
Ube2b, Snx30, Fpgs, Fastk, Gmppb, Ssh2, Ptgr2, Arhgap29, Tmem256, Phf13, Gpr160, Dusp18, Wdr45, Hypk, Gm20390, Tmem101, Akip1, Ccdc91, Vrk1, Galk2, Trav9-2, Lin7b, Tex10, S100a4, Lmbrd2,
Gatad2b, Rest, Got1, Morn1, Smc4, Cisd2, Syvn1, Dglucy, Acd, Asah1, Smurf2, Rexo4, Cd3d, Dhrs1, Mutyh, Slc12a6, Rundc3b, Hdac5, Clk1, Ep300, Hap1, Vapa, Tbc1d13, Lpin2, Zfp296,
Itgal, Cnrip1, Zfp180, Adnp2, Hibch, Afg1l, Pin1, Armc8, Fntb, Foxj3, Ppp1r16b, Nudt9, Mettl14, Larp4b, Wdr26, Emb, Gk, Pigx, Rnf38, Cnppd1, Rabl2, Rpl18a, Setd1b, Dut, Ghr,
Psma3, Tmem270, Zfp35, Ncaph, Ndufaf4, Ccdc57, Simc1, Eif1a, Ube2a, Ly6m, Vac14, Cic, Slc72a1, Slc25a14, P2rx7, Camk2b, Atxn7l3b, Hmgcs1, Imp4, Lta4h, Bhlhb9, Memo1, Nmrk1, Rassf1, Naa16,
Ccdc30, Syce2, Rps12, Ssmem1, Psph, Ankrd17, Lmnb1, Nceh1, Noc3l, Phrf1, Brdt, Aptx, Tet2, Sco2, Gbf1, Il12rb1, Paf1, Gpr19, D5Ertd579e, Slc35e1, Lsmem1, Zcchc8, Slc9a9, Dpy19l1, Lrrk1,
Shld2, Espl1, Tef, Capn3, Yars2, Foxa3, Vps33a, Top3b, Neurl4, Pbxip1, Pgbd5, Irak1, Prdm15, Sptbn1, Pstk, Cd200r4, Rad51, Prelid1, Taf1, Rpl10a, Wipi2, Atp5f1a, Atxn7l3, Dguok, Vps11,
Hnrnpc, Mbnl1, Spink10, Stxbp4, Myo9a, Perp, Pdia6, Pigg, Mogat1, Ddn, Wnt5b, Slfn3, Nckap1l, Pfkm, Kif24, Ralbp1, Tsc22d3, Kctd21, Ipcef1, Nudc, Fut8, Naxd, Ccdc116, Uqcc6, Lcorl,
Siae, Usp48, Tab3, Nes, C2cd5, Slc9d1, Prnp, Zfp36l2, Tsen15, Prkx, Gtf2i, Alg6, Dnpep, Socs2, Ippk, Htra2, Adamtsl5, Gpsm2, P2rx3, Pabir2, Rchy1, Irs2, Sucla2, Anxa7, Lsm12,
Dnajc2, Mief1, Tcp11l2, Bptf, Pik3c3, Btbd19, Letm1, Lrp10, Hspa8, Ppa1, Cs, Mzt1, Dusp14, Pex1, Tes, Zfp429, Creg1, Pomp, Fancd2, Rffl, Pigo, Znrd2, Cyth1, D2hgdh, Arfgap1,
Tbx21, Slc25a29, Gpatch2l, Ccnc, Tnks, Nap1l4, Dgat1, Zfp644, Slc66a3, Arl5b, Ubap1, Ccdc163, Irf2bp2, Ctdspl2, Mrps27, Exosc3, Wipf1, Foxred1, Zfp157, Tmem67, Gdi2, Sipa1l1, Stat3, Clec12a, Nr4a1,
Xpr1, Nemf, Ndufaf2, Dcun1d2, Patj, Usp21, Clpb, Rab21, Fzr1, Ccndbp1, BC035044, Mybbp1a, Trappc12, Zfp580, Polr3d, Phf12, Rorc, Bltp3b, Socs1, Tut1, Man2b2, Polr3gl, Polr2m, Tyms, Garem1,
Map3k12, Evi5l, Pgp, Dcph1, Rwdd4a, Abi1, Zfpm1, Adam9, Nup107, Copb2, Samd15, Zfp182, H6pd, Dhx16, Zfp672, Tex30, Gm3086, Ttyh3, Gria3, Dyrk1a, Cdc42se1, Snf8, Kif16b, Rrs1, Slc35a1,
Psme3, Pik3cg, Med12, Pla2g5, Wdr12, Epop, Galnt12, Mpzl1, Sfxn3, Slc44a1, Mcat, Osbpl2, Jag2, Cep89, Ehd1, Phip, Fam222a, Tmem41b, Mif4gd, Fam98a, Ppia, Gripap1, Slc16a6, Snrnp70, Agpat5,
Rpl27, Sfr1, Gm10722, Clcn2, Snd1, Gmfb, Dcakd, Mtg2, Sf3b6, Poli, Plcxd2, Twsg1, Cd7, Cass4, Mon1b, Ccnd3, Snu13, Efhd2, Lpcat3, Elapor1, Celf2, Brd8, Hscb, Csnk1e, Phldb1,
Rnf181, Zfp598, Haus1, Ints6, Id2, Qtrt1, Hook3, Rps13, Fyb1, Agbl3, Stard3nl, Kiaa0100, Pkd2l2, Cox6b1, Rpa3, Hes6, Msmo1, Kdm5a, Six5, Ppcdc, Abce1, Slc5a3, Ppan, Elovl7, Zfp661,
Adk, Ppp2r5d, Hnrnpk, Prpf8, Wnt1, Adarb1, Neil3, Tedc2, Cep19, Dusp6, Med29, Icam1, Polk, Plekho1, 4933427D14Rik, Dnajc13, Suco, Gli1, Tzmp1, Dmxl2, Rpl35, Dnajb11, Dnajc15, Pip5k1c, Tdrd3,
Naaa, Rfesd, Sft2d2, Ppcs, Mrpl43, Angel1, Dzip3, Brd3, Gnl1, Rgs3, Cox5b-ps, Mnd1, Get1, Ino80b, Sun1, Ppil3, Polr2b, Kif20a, Nudcd3, Atad1, Lclat1, Pelo, Taf10, Eif4e2, Znhit6,
Sprtn, Atxn7l1, Pola2, Brme1, H2bc21, Nub1, Tmem42, Smpd1, Sos1, Nudt1, Dctn6, Gli2, Fbxo25, Wdr19, Fbxw4, Dapp1, Cbx2, Zc3h7a, Elmod2, Tbc1d4, Grifin, Stxbp3, Nop53, A130057D12Rik, Dynlrb2,
Rasgrp1, Gatc, Eya3, Ncbp2, Zfp113, Piga, Ppm1l, Slc38a6, Mrps15, Ptpn23, Usf3, Hectd3, Dohh, Commd6, Slc71a2, 2810408A11Rik, Psme4, Kctd11, Tgif2, Klc3, Gm43720, Acad10, Trpv2, Mettl8, Vma21,
Cyth2, Mfap3l, Atp6v0c, Lsm14a, Aunip, Thop1, Slc22a5, Vkorc1l1, Cenpf, Slc25a1, Dus4l, Endog, Washc5, Slc4a2, Tmem170b, Lamtor3, Zfp574, Zc3h15, Cbll1, Atr, Nudt4, Itgav, Ngly1, Dgki, Neu3,
Cd47, Ints4, Septin10, Cluh, Lztfl1, Ppdpf, Nup155, Sass6, Gtf2h1, Zfp335, Pogk, Rmi2, Znrf2, Rasd1, Phtf1, Stat5b, Oxa1l, Ezh1, Rbm34, Ift81, Wdr37, Capn5, Acp6, Abcb7, Pdcd11,
Tbc1d8, Rpl30, Itpka, Inf2, Zkscan8, Pafah1b2, Tceanc2, Abt1, Eif1ad, Dpcd, Qtgal, Lysmd3, Dpp8, Tagap, Cfap61, Atxn3, Trav14n-3, Tmem154, Atp6ap2, Ift46, Akt2, Mrpl54, Ubr3, Cog7, Tuba4a,
Ccdc92, Celf5, Nelfcd, Serpinb6a, Tanc2, Senp7, Spata33, Dym, Mtmr6, Gem, Hars1, Pip4p1, Rpia, Syt2, Chic2, Psen1, Bzw1, Accs, Tfb1m, Dnajc5, Pdlim7, Zfp599, Lmbr1, Pak4, Trim8,
Brwd3, Rnf31, Tgfb3, Cfap77, Amigo3, H2ac7, Ylpm1, Prune1, Ift172, Chd1l, Lss, Washc4, Mcm3, Oat, Arhgap45, Maff, Mob3a, F8a, Ccdc40, Mtcp1, Saxo2, Mageb3, Trmt112, Nme2, Uqcrq,
Tpm4, Lrba, Laptm5, Tmem18, Phospho2, Prpf4, Metap1, Cenpn, Luzp1, Skap1, Wipi1, Ppfia3, Adgrl1, Brca2, Tmem87b, Pus3, Zfp706, Angptl2, Slbp, Wdr4, Akr1b1, Lars1, Zfp367, Cyb5d2, Bcorl1,
Trim32, Tlcd3a, Fbf1, Map2k2, Cldn3, Oser1, Pdzd7, Rbpj, Mrps16, Zfp821, Plpp6, Cops7a, Lars2, Nuggc, Ctns, Paxip1, Msh2, Tars3, Tsnax, Wbp2, Alg5, Capn10, Miga1, Ddx19b, Cdc16,
Tcaim, Rprd2, Vipr1, Psmc2, Dph5, Necap2, Fgd6, Rps9, Eif3a, Dclre1c, Sh3bp1, Ucp2, Nup58, Uqcrc2, Plekhm2, Ca7, Ccr4, Hemgn, Btf3l4, Abca2, Rnf145, Ciart, Ahcy, Sdccag8, Exd2,
Ttc27, Mcph1, Tmem229b, Gm10941, Cep250, Pkn2, Coq8a, Zfp800, Bspry, Ypel3, 4933408J17Rik, Ap1g1, Nfic, Tmem164, Hspe1, Pold1, Ldha, Ahcyl1, Map3k10, Ywhah, B4galt3, Synj1, Sco1, Lrif1, Kcmf1,
Gm28043, Derl3, Usp9x, Usf2, Rbm17, Polr1b, Emsy, Borcs6, H2-Q7, Eif3c, Proser1, Pdk1, Tfcp2, Arpc1a, Col15a1, Arhgap17, Nr2c1, Rad9b, Wdr53, Dnai1, A930003A15Rik, Drc1, Dis3, Meis3, Psmd9,
Ube2k, Ermp1, Tmem218, Ech1, Cox8a, Rasgrp4, Tufm, Dtl, Exosc8, Ap2a1, Zfp267, Diaph3, Nabp1, Slc29a3, Pwwp2a, Smu1, Pacc1, Ppp2r3c, Trappc10, Prrc2b, Cit, Toe1, Unc5cl, Epb41l2, Nup133,
D930048N14Rik, Taf5l, Sack1h, Nfatc3, Heatr5b, Rnaseh2b, Itgb1bp1, Acsf2, Lsm4, Atp5mf, Pfdn2, Cstf1, Krtap12-23, Fam89b, Lima1, Polr3c, 2010315B03Rik, Cox6a1, Zfp407, Sv2c, Rnase4, Aasdh, Pemt, G430095P16Rik, Mtpap,
Slc39a3, Fv1, Inpp1, Mcrip1, Lgi4, Slfn8, Rab10, Apobec1, Trp53bp1, Pdcd7, Ccdc186, Rbl1, Ankrd13d, Spryd7, Mfsd1, Rom1, Tpmt, Ccdc61, Zfp386, Ralgds, Gadd45a, B3galt6, Colgalt1, Psmd13, Net1,
Trir, Hyou1, Ccdc13, Bpnt1, Cr1l, Gm42957, Unc45a, Ranbp1, Iba57, Mecp2, Mboat7, Utp25, Traf3ip2, Amz2, Fam53b, Rtf2, Trbc1, Arl6, Dazap1, Spindoc, Pwwp3a, St3gal3, Cnot11, Ap3s1, Ccdc191,
Alad, Cep131, Prr11, Inpp5d, Ift27, Polr2e, Cdc23, Snapc3, Atp5pd, Dennd1b, Ttf1, Afg3l1, Sema3g, Pex13, Limd2, Lrrc27, Idh2, Pacs2, Hacl1, Sbds, Hdgfl2, Gbp7, Itch, Atp6v1c1, Pusl1,
Zfp54, Atl1, Ctps1, Elovl1, Creb1, Apc, Fto, Cbl, Tatdn3, Zbtb17, Tyw5, Nedd9, Plcb3, Cd274, Ndufa9, Alg1, Klhl12, Coro2a, Tmcc1, Slc25a40, Raf1, Rasa2, Sbk2, Zbtb44, Alkbh5,
St6galnac6, Isca1, Smpd2, Rint1, Commd5, Zfp46, Ttc4, Vps35l, Mms19, Washc3, Ccl25, Aplf, Fam171b, Ptprs, Lsm6, Ints8, Yju2, H2bc18, Zfp36l1, Dalrd3, Mtch2, Clcn5, Spn, Ulk1, Ctdsp2,
Hps3, Mrm3, Myo19, Dap, Degs1, Gclm, Enpp4, Sec14l2, Hadhb, Chchd1, Pbld1, Prpf39, Wdr74, Pag1, Nsg2, Tuba1c, Luc7l2, Bnip3, Mbnl3, Lrrcc1, Zfand4, Traj15, Klhl42, Lrr1, Pgrmc2,
Cimap3, Ddx11, Abhd17c, Rnf32, Scamp4, Gls2, Rdh11, Naa20, Eif4g1, Ergic2, Gtf3c5, Rab43, Ercc1, Abca7, Apex1, Twist1, Coro1a, Ap2a2, Nbn, Cebpzos, Vps13a, Rsrc1, Cc2d1a, Lyrm1, Cul5,
Cfl1, Myl12a, Cep120, H2ac11, Mysm1, Atp8b5, Plag1, Gorab, Zfp91, Gnb2, Aldh16a1, Mcrip2, Drg2, Kcnab2, Fndc3b, Cln3, Relt, Acbd5, Exoc6, Tmem144, Endov, Dnajc30, Mrps18c, Nkiras2, Mims2,
Hmgxb3, Zfp385a, Sumo2, Tex261, Rab14, Catsperg1, Alkbh4, Tspan4, Arid5a, Manbal, Lyrm7, Cep68, Azin2, Limk1, Edem2, Nlrc3, Exo5, Rnf121, Nf1, Rbm38, Ncapg2, Ccdc162, Kdm2b, Myo5b, Klhl10,
Gpx1, Ndufv1, Sccpdh, Slc22a23, Slc38a2, Adar, Hspbp1, Ncf4, Rprd1b, Dedd, Ss18l1, Brms1, Glb1l, Ilk, Pttg1, Lypla1, Gba2, Aagab, Lnpk, Rpl24, Rad54b, Rnf166, Uso1, Usp6nl, Gak,
Dapk3, Ccdc87, Prrc2c, Map2k5, Sfpq, Rbm33, Spdya, Cndp2, Epb41l4b, Slc49a4, Zfp758, Kctd12, Ublcp1, Parp11, B3galnt2, Clint1, Zfp511, Rmdn3, Ak4, Gemin6, Ogfod1, Dnaaf10, Egr2, Chrdl2, Sec62,
Rbms1, Svil, Polrmt, Cnp, Slc25a5, Sirt4, Ccdc124, Pdxp, Lyrm4, Kbtbd7, Ric8b, Chmp1a, Cln6, Kmt2e, Slc35h1, Ttll4, Glyr1, Edc4, Rnpc3, Eef1e1, Crls1, Slc25a15, Fam216a, Llph, Tti1,
Inka2, Cds1, Ehbp1l1, Emc8, Tmem115, Rgl2, Gpc2, Actn3, Cpox, Skic2, Ccr2, Mynn, Grina, Acaca, D17H6S53E, Cfap410, Rnls, Ciz1, P2ry14, Snx18, Mgme1, Hirip3, Cdt1, Eme1, Lad1,
Hycc1, Kpna3, Stx18, Get4, Ints12, Hacd2, Slc35b4, Ift140, Pgls, Ap4m1, Kbtbd2, Setd1a, Atp6v1h, Eif3h, Zfp229, Cd48, Rnasek, Bcl3, Ccdc28b, Agbl5, Akt1s1, Mpnd, Tgfb1, Cox20, Ikbip,
Pif1, Clic1, Bag1, Gm37988, Anapc1, Hk1, Pms2, Ift56, Chst12, Cpd, Brd10, Derpc, Pdcd5, Spty2d1, Aldh1a1, Arf4, Pde4d, Stil, Mapk7, Sptlc2, Adck1, Appbp2, Sumf1, Hpn, Incenp,
Ppp6r3, Dhps, Leo1, Smim33, Strbp, Ddb2, F2r, Hs1bp3, Glrx5, Mppe1, Atp6v0a2, Cltc, Thtpa, Irf2bpl, Phf6, Tmtc2, Aff4, Drosha, AA474408, Dynlrb1, Rarg, Lrrc51, Impa1, Rfx3, Bard1,
Serf2, Tmem71, Plscr3, Rcan3, Spry1, Inip, Gm10300, Ccna2, Tab2, Usp36, Cdc20, Klf16, Kifc3, Wdr45b, Acly, Cryba4, Ccdc71l, Wfs1, Pole2, Bfsp2, Actr1a, Zbtb24, Tmem129, Scarb2, Fgf11,
Ahi1, Cstf2t, Fam53c, Shc4, Gmpr2, Tacc2, Cdpf1, Mrpl3, Ppp3r1, Mterf4, Mia3, Abhd2, Nfkbia, Zc3h4, Pitrm1, Fads6, Lipt2, Zmat1, Marchf6, Spaca9, Rbmx, Pigb, Bclaf1, Rad50, Septin2,
Lrch3, Nod1, Prr29, Pak1, Gpbp1, Echs1, Dnajb4, Gpkow, Pi4ka, Ccdc157, Trmo, E2f8, Stx6, Dmwd, Slmap, Plekha4, Bphl, Mapk1ip1, Tmem94, Tex48, Mrpl35, Nol7, Cbx1, Ubl4a, Cmtr1,
Ppp1cc, Ndufs4, Parp2, Sgo1, Ptpn9, Bmyc, Zmym3, Aars1, Yaf2, Zbed4, Snrk, Pdk3, Sec24b, Ccdc125, Polr3e, Ckap2l, Herc2, Tmem203, Slc9a1, Zfp93, Klhl17, Cdon, Spata32, Gins1, Eif2ak4,
Srm, Tmem25, Mfsd8, Klf13, Tnfaip8, Tefm, Skil, Thoc3, Lpgat1, Cxxc1, Nck2, Tradd, Jmjd7, Polq, Clic4, Arpc3, Rnf139, Tdrp, Pgap2, Crtc2, Cmss1, Ctr9, Lrrc45, Gfod1, Zfp652,
Polg2, Upf1, Mettl15, Appl1, H2ac22, Cand1, Ptgs1, Pdap1, Rpusd3, Ptgr3, Shq1, Izumo1, Gpatch8, Tuba8, Atp6v1d, Eri2, Kremen1, Lrrc8d, Arglu1, Vav2, Insig1, Pank1, Mcm4, Sarnp, Akap13,
Lhx4, Rnf150, Gga1, Mrpl10, Slc15a4, Dido1, Lyar, Rwdd2b, Hccs, Dmac1, Fos, Rgs18, Rab27a, Zfp637, Trat1, Fkbp15, Rps18, Zfp938, Ralgapa1, Card11, Rpp38, Sirt2, Mbd5, Phf3, Fam229b,
Xpot, Mrm2, Ube3c, Nudt21, Ankrd16, Prkab1, Copa, Churc1, Ak8, Timmdc1, Zfp709, Rtl8b, Cds2, Id3, Mfsd12, Rangap1, H2ax, Ikzf3, Mak16, Rad17, Cxxc5, Fth1, Arl6ip6, Coil, Ppif,
Ctnna1, Pik3r3, Gnl3, Mttp, Sla2, Pdcd10, Coro1c, Dnaaf4, Fndc11, Nphs2, Slc17a5, Gtpbp6, Rps6ka2, Rnft1, Gosr1, Itpa, Cldn7, Cfap52, 1810010H24Rik, Rrbp1, Trip11, Otud6b, Tmem79, Mcts1, Zfp106,
Pecam1, Timm22, Polr3k, Rps20, Lonp1, Iars1, Ogfod2, Ube2o, Zdhhc5, Ccdc174, Pde6b, Uggt1, Tdg, Smagp, C2, Cfap119, Sirt7, Fhip1b, Mogs, Mad1l1, Gm10717, Zfp292, Akain1, Irgq, Pbx4,
Vps26a, Bcl2l11, Nipsnap1, Pcnx4, Ndfip1, Fbxl6, Lyrm9, Rpl19, Ifi35, Gramd2b, Sf3b2, Cct2, Apoc4, Poc1b, Tob2, Vwa1, Lemd3, Taf1c, Cops8, Pik3c2a, Dars2, H2bc12, Armc6, Cks2, Sec24d,
Nphp1, Slc19a2, Irf1, Dennd2c, Nudt18, Ypel5, Nfkbid, Ndufa13, Itga6, Metap1d, Ndufa6, Reep2, Psd4, Med28, Ttk, Ier5, Slx4, Ccdc146, Chmp3, Crybg2, Tbce, Pnkp, Htatsf1, Tti2, Ube2e1,
Slx9, Ark2n, M6pr, Smg6, Pml, Setd3, Mgst2, Dcaf13, Slc12a5, Ldhd, Hmbs, Parp14, Dctn2, Stx5a, Gpat2, Cd8b1, Ago3, Zik1, Pkm, Ube2q1, Btbd9, Krtcap2, Nucleolin, Gpn3, Kdm7a,
Ncapd2, Slc37a2, Gm21083, Rdx, Tceanc, Dnajc11, Pdcd2, Jpt2, Clta, Rsl24d1, Dcaf12, Wdr82, Taf12, Arl8a, Zfp110, Sf3a2, Plxnb2, Cdadc1, Nfil3, Gtf3a, Tspan32, Mphosph9, Birc6, Itsn1, Lman2,
Galnt7, Psen2, Mrpl12, Hacd3, Thoc2l, Tmem176a, Prkag1, Atp5if1, Lims1, Ap2b1, Cdcp2, Miga2, Txlna, Cwc25, Hivep2, Ppm1h, Hnrnpul1, Ipo4, Zfp324, Septin9, Zbtb21, H2bc4, Max, Zfp583, Dact3,
Tm2d3, Rnf24, Mtnd1, Trappc1, Ptpn11, Wfdc3, Ino80, Vdac1, Gm21985, Gimap9, Ybx3, Mrpl24, Ccnt1, Hadha, Myo1h, Srd5a1, Srfbp1, Mycbp, Dnal4, Ctnna3, Dnaja1, Gins3, Zfp825, Ankrd13a, Foxp4,
Sdhb, Scd2, Alg9, Lyl1, Atg3, Ndufs5, Purb, Mrgbp, Dpp3, Fam234b, Vpreb1a, Wnk4, Nwd1, Pnn, Josd2, Pcx, Uba2, Mrpl57, Dmap1, Snx13, Elob, Mbip, Ctsc, Trim28, Mycn,
Chst15, Gm16253, Catspere2, Ncoa7, Coxfa4l3, Sox4, Trpm1, Dynlt1, Tcf12, Zfp277, Serpinf1, Nutf2, Cnr2, Pex3, Klc2, Nfe2l1, Gar1, Ccne2, Nat8f1, Nol9, Odad3, Ly9, Hexim2, Tex14, Trav1,
Gfra1, Tmem243, Tnpo2, Eif2s2, Gm3625, Stk40, Arhgef6, Fuom, Trbj1-1, Ttc5, Cltb, Igf2bp3, Rbm12b1, Actr2, Cd2bp2, Kcnt1, Ppm1a, Hddc3, Lrp8, Gm10762, Edrf1, Zc3h6, H1f3, Zc3h12a, Bin2,
Kif14, Pafah1b3, Zfr2, Sub1, Larp1, Atg5, Cinp, Cops9, Gmeb2, Acbd4, Lats1, Sh3bgrl3, Prkra, Rgp1, Trim69, Slc25a16, Mctp2, Ifngr1, Mrps21, Tram2, Serpinb9, Pigl, Atmin, Gtf2e2, Atad2b

Transcription factor: Tcf7 (transcription factor 7, T cell specific)
